Regulator (lncRNA or gene): XIAP-AS1 (XIAP antisense RNA 1)
Species: Homo sapiens
Database: LncTarD

Positively regulated targets (1):
- XIAP (X-linked inhibitor of apoptosis): Gastric cancer, transcriptional regulation, apoptosis process(+); PMID 28792527
